embryonic limb morphogenesis
Homo sapiens, Harmonizome dataset GO Biological Process Annotations 2025

The process, occurring in the embryo, by which the anatomical structures of the limb are generated and organized. A limb is an appendage of an animal used for locomotion or grasping. (Gene Ontology, GO_0030326)

Link: http://amigo.geneontology.org/amigo/term/GO:0030326
Set type: biological process
Association: gene-biological process associations from curated gene annotations
Measurement: association by literature curation

Genes (37):
TBX4, SKI, FBXW4, IFT122, MYH3, CTNNB1, RARG, MEGF8, SHH, TBX5, ECE1, CYP26B1, MAP3K20, CACNA1C, INTU, HDAC1, MBNL1, OSR1, WDPCP, WNT7A, TFAP2A, TWIST1, IHH, TGFB2, TBX2,
NOG, AFF3, HOXA11, ZNF358, PTCH1, CREBBP, OSR2, NIPBL, TBX3, GLI3, SALL1, HDAC2
